Organism: Homo sapiens
Source: Enrichr library Virus-Host PPI P-HIPSTer 2020
Set type: human proteins that interact, or are predicted to interact, with a virus or viral protein
Resource: http://phipster.org/

Genes (43):
APP, ATM, ATP1B1, BRCA1, C4BPB, CD101, CD55, CD8A, CD8B, CFH, CFHR1, CFHR2, CFHR3, CFHR4, CFHR5, CSMD1, CSMD2, CSNK2A1, DNAL4, DYNLL1, DYNLL2, EP300, FBLN7, FN1, GRB2,
HAPLN1, ICAM1, ICOS, IGSF3, JAML, MPZL3, NMT1, NPM1, RBL1, SCN2B, SELP, SRC, SRPX, STAT3, SVEP1, TIMD4, VCAM1, VSTM2B

Gene set: Human rhinovirus B86 1C
